Adenosine deaminases (ADA)
Drosophila melanogaster, FlyBase gene groups

Identifier: FBgg0001339
Parent terms: subgroup of Deaminases (DEAM); subgroup of Carbon-nitrogen hydrolases of cyclic amidines (CNHCAN)

Members (9):
Ada, Adar, Adat1, CG5292, Adgf-D, Adgf-B, Adgf-A2, Adgf-C, Adgf-A
